# hsa-miR-3187-3p

Organism: Homo sapiens
Source: DIANA-TarBase v9

Targets supported by Chimeric fragments (3):
- CORO1C (coronin 1C)
- NDUFA1 (NADH:ubiquinone oxidoreductase subunit A1)
- LRPPRC (leucine rich pentatricopeptide repeat containing)

Targets supported by HITS-CLIP (9):
ANKRD27 ARL6IP1 FN1 FUS GGA2 HSPA9 IGF1R MATR3 UBR3

Targets supported by PAR-CLIP (347):
CSNK1D, KPNA3, RAD54L2, ZBED6, CAND1, STAT2, AFF4, NSD1, TP53INP1, TRIB1, MAP3K5, PIP4P2, P2RY10, ZBTB14, CFL2, CAPN15, STAT3, ARPC5, LRRC8D, MAP3K14, ZBTB10, TNRC6C, SLF2, ARPC2, AREL1,
GTPBP10, MTX2, VMA21, RPS4X, HERPUD2, PRPF40A, PPP2R5A, NAMPT, MFN2, PIM2, ANGEL1, ENSG00000251537, DESI2, CCNI, GET1, INO80D, GCNT2, KLHDC2, DENND6A, TENT4B, DDX24, TES, LMO4, PSMD11, RNF145,
TPP2, RBM12, CTDSPL2, SYDE2, RPL36, MTMR4, NSG2, RORA, USP22, ETS1, SETD6, GTF3C4, HSPH1, RALGAPB, PPIL4, EIF1, DRAM1, INTS7, SSU72, FMO2, LMNB1, TTC21A, JPT1, ATXN7L1, ZNF543,
LAPTM4A, ACTB, TCF4, HMGCS1, IL21R, TMED2, GALNT10, CPEB2, CEP97, COPB1, WASL, KEAP1, MAP4, GPHN, SMC3, KCTD2, AFF1, SNX6, SEC24C, MT-ND1, H2BC9, SIN3A, FAM169A, CCNI2, RPLP1,
PTGR3, PUM1, RIMBP2, PLPBP, HNRNPA2B1, TTC31, FSAF1, ZNF609, MRPL1, RNF220, CFAP97, EP400, STIMATE, SFT2D2, UBE2A, RRAGC, EIF4G3, HSD11B2, DNAJA1, TFAP4, TAB2, PLAU, ZDHHC13, AFF2, SOX4,
H4C2, CCNB1, ZFP36L1, CSE1L, SYNRG, SV2C, UCK2, HAUS2, FBXO30, AAGAB, EOGT, RFX7, CDKL5, PPP2R1A, TMEM64, PNPLA8, C18orf54, BIRC6, BAZ1B, PNP, DCP2, WRN, AGO2, NUCKS1, TBK1,
SPPL3, CACNG4, MIDN, NUP58, VIRMA, RBM26, KIF1B, CTNND2, AHNAK, SPAG7, INTU, TAF15, LITAF, PSMB8, ATP6V1A, VPS37A, HMGN1, MTFR1L, ZKSCAN1, SRSF4, WDR26, TUBB, COL1A2, OPCML, CELF1,
EIF4G2, POLR2F, EEF2K, PIP4P1, BACH1, RAP2C, TMEM170B, DGKH, IRAG2, SAMD9, FOXN2, CDK6, ENSG00000285304, HNRNPC, FNIP2, KCNMB3, ZNF438, RPS8, XBP1, TAOK1, TSPAN11, ADD2, DCAF10, SMARCA5, TRIM4,
HACE1, ATAD1, ATP2B1, LMNB2, RAB21, SRC, TKT, ADNP, FASTKD5, PLEKHA7, PRR14L, SF1, CPNE8, ADD3, BIRC2, WDR36, USP31, RNF141, TNFSF14, VAPB, ZNF850, RRAS2, MTHFD2, ABI2, IL10RB,
RAD21, ARHGEF40, LSM14A, CKB, ENSG00000286235, PPTC7, GBA2, LYRM4, SACS, TPCN2, TDP2, ARPC3, HACD2, INTS14, PPP1R9B, MFF, MDM2, APPBP2, DHX33, ZBTB24, NDRG4, METTL26, MT-CO3, EXOC4, HERC2,
ATP5F1C, ZNF652, TOR1AIP2, NHLRC3, MAP3K3, SKIL, C5orf24, HNRNPUL1, CSRP1, EEF2, TRA2B, CCNT2, CSRNP2, PEX2, TOX4, TMEM245, NCKAP1, ROR2, OTUD7B, ARHGEF39, EIF3A, CHIC1, DLD, RPTN, SLC35F2,
WIPF2, ALOX5, SPOCD1, SHTN1, VPS41, ATP6V0D1, ANKRD52, LAMC1, GOSR1, RHOBTB2, PTCD2, JMY, NAP1L2, ROMO1, ARFIP2, HECTD1, NFAT5, NUMB, TLE4, NBN, GLS, SPOP, GNE, SH3RF1, KLHL9,
CPT1A, TMPO, TRIB3, ERG28, TMEM127, LTA, TOMM34, HUWE1, LYSMD3, TBC1D7, CASP6, TMEM184C, SAMD9L, CNGB1, TAF2, TOB1, CSNK2A2, TBCEL, CBX3, HNRNPA3, EEF1G, SON, ELAVL1, TREM2, OSBP2,
MB21D2, RPL8, CDC42EP3, SLC45A2, CDKN1A, SMG8, QARS1, CHMP1B, ETNK1, C5orf22, RAB11FIP2, TET3, CTSC, TNFRSF10D, UQCRC1, KMT5A, MAP7D2, UXS1, ATG16L1, ENO1, MALSU1, TFEB

Targets supported by qCLASH (1):
- ENSG00000268173
